GO term: regulation of clathrin-dependent endocytosis
Species: Schizosaccharomyces pombe
Database: Gene Ontology annotations
Description: Any process that modulates the frequency, rate or extent of clathrin-mediated endocytosis.
Identifier: GO:2000369
Synonyms: regulation of clathrin coated pit-dependent endocytosis; regulation of clathrin-mediated endocytosis
Parent terms: is a regulation of receptor-mediated endocytosis
Regulates: regulates clathrin-dependent endocytosis
Child terms with annotated genes: positive regulation of clathrin-dependent endocytosis (8)
Aspect: biological process
Evidence codes: ISO sequence orthology

Genes annotated directly (3):
- ppk38 (Ark1/Prk1 family protein kinase Ppk38): involved in, ISO
- ppk29 (Ark1/Prk1 family protein kinase Ppk29): involved in, ISO
- ppk30 (Ark1/Prk1 family protein kinase Ppk30): involved in, ISO

Further genes annotated to more specific terms (8):
- cki1 (serine/threonine protein kinase (CK1 family) Cki1)
- cki2 (serine/threonine protein kinase (CK1 family) Cki2)
- cki3 (serine/threonine protein kinase (CK1 family) Cki3)
- hhp1 (serine/threonine protein kinase (CK1 family) Hhp1)
- hhp2 (serine/threonine protein kinase (CK1 family) Hhp2)
- ppb1 (calcium-dependent serine/threonine protein phosphatase calcineurin catalytic subunit Ppb1)
- rho1 (Rho family GTPase Rho1)
- rho5 (Rho family GTPase Rho5)
